Organism: Schizosaccharomyces pombe
Source: Gene Ontology annotations
Aspect: biological process
Evidence codes: IBA biological aspect of ancestor; IEA electronic annotation; IGI genetic interaction

Genes annotated directly (5):
- bcs1 (iron-sulfur protein assembly ATPase): involved in, IBA
- cox18 (protein Cox18): involved in, IGI with SGD:S000003294 PMID:16911509; IBA
- mba1 (respiratory complex assembly protein): involved in, IEA; IBA
- oxa101 (translocase Oxa101): involved in, IBA
- oxa102 (translocase Oxa101): involved in, IBA

GO term: protein insertion into mitochondrial inner membrane from matrix
The process in which a protein is incorporated into the mitochondrial inner membrane from the matrix side. This includes membrane insertion of newly synthesized mitochondrially-encoded proteins, and insertion of nuclear-encoded proteins after their import into the mitochondrial matrix.
Identifier: GO:0032979
Synonyms: insertion of proteins into the mitochondrial membrane from the inner side; protein insertion into mitochondrial inner membrane from matrix side; protein insertion into mitochondrial membrane from inner side
Parent terms: is a inner mitochondrial membrane organization; is a protein insertion into mitochondrial membrane
